# hlh-1 (Myoblast determination protein 1 homolog) (part 3 of 4)

Organism: Caenorhabditis elegans
Source: TF2DNA, genes with a predicted binding site upstream

Predicted targets, continued:
lpr-2, lpr-4, lrch-1, lro-1, lron-1, lron-11, lron-13, lron-14, lron-15, lron-6, lron-7, lron-9, lrp-1, lrpc-1, lrr-1, lrx-1, lsd-1, lsm-8, lsy-13, lsy-27, ltah-1.1, ltah-1.2, luc-7L, lurp-2, lurp-3,
lurp-4, lys-2, lys-5, lys-7, M01A12.4, M01A8.1, M01B12.4, M01B2.10, M01B2.12, M01B2.13, M01B2.8, M01D7.1, M01D7.9, M01E10.3, M01E11.1, M01E5.3, M01E5.4, M01F1.4, M01G12.14, M01G12.5, M01G12.6, M01G4.1, M01H9.4, M01H9.5, M02A10.1,
M02B7.2, M02B7.7, M02D8.2, M02D8.3, M02D8.7, M02E1.1, M02F4.2, M02F4.3, M02G9.4, M02H5.8, M03A1.3, M03A8.3, M03B6.5, M03D4.4, M03E7.2, M03F4.4, M03F8.5, M03F8.7, M04B2.7, M04C3.1, M04C3.2, M04C7.3, M04C9.2, M04C9.4, M04D5.3,
M04D5.4, M04D8.4, M04G7.1, M04G7.2, M05D6.1, M05D6.3, M05D6.5, M05D6.9, M106.2, M106.3, M110.10, M110.9, M117.1, M142.5, M151.2, M151.9, M153.3, M153.5, M163.1, M163.10, M163.11, M163.8, M163.9, M176.11, M176.5,
M18.3, M195.2, M199.7, M199.9, M57.2, M60.4, M60.6, M60.7, M70.1, M70.2, M70.3, M70.5, M79.2, M88.4, mab-10, mab-20, mab-3, mab-31, mab-5, madd-3, madf-10, madf-4, maea-1, maf-1, mage-1,
magi-1, magu-2, magu-3, mai-1, mai-2, mak-1, mam-1, mam-3, mam-4, mam-8, manf-1, mans-2, mans-4, map-2, marb-1, marc-1, marc-3, marc-5, marg-1, mars-1, mask-1, mat-1, math-11, math-13, math-19,
math-2, math-20, math-21, math-22, math-23, math-25, math-27, math-3, math-30, math-38, math-4, math-41, math-42, math-44, math-45, math-46, math-47, math-49, math-6, math-8, max-1, mbd-2, mbf-1, mbk-1, mbk-2,
mbl-1, mboa-2, mboa-3, mboa-5, mboa-7, mca-1, mce-1, mcm-3, mcm-4, mcm-5, mcm-7, mcp-1, mct-5, mdh-2, mdl-1, mdmh-35, mdt-10, mdt-11, mdt-18, mdt-20, mdt-21, mdt-26, mdt-28, mdt-30, mdt-31,
mdt-9, mec-1, mec-14, mec-15, mec-17, mec-18, mec-4, mec-6, mec-7, mecr-1, meg-4, mei-2, mekk-3, mel-26, melo-2, melo-3, memb-2, memi-3, memo-1, men-1, mep-1, mes-1, mes-2, mes-4, mes-6,
met-1, mett-10, mev-1, mex-3, mex-5, mex-6, mff-1, mff-2, mfsc-1, mfsd-10, mfsd-11, mfsd-13.1, mfsd-13.2, mfsd-8.1, mgl-1, mgl-2, mgrn-1, mics-1, micu-1, micu-3, mif-1, mif-2, mif-3, mif-4, mig-1,
mig-13, mig-15, mig-17, mig-2, mig-22, mig-5, mig-6, miga-1, mip-1, mip-2, mir-8199, miro-1, misc-1, miz-1, mjl-1, mks-2, mks-3, mksr-1, mlc-2, mlc-7, mlcd-1, mlh-1, mlp-1, mls-1, mls-2,
mlt-10, mlt-9, mltn-1, mltn-11, mltn-13, mltn-4, mltn-5, mltn-7, mltn-8, mma-1, mmaa-1, mmab-1, mmad-1, mml-1, mnk-1, mnp-1, moa-2, mob-2, mob-4, moc-3, moc-5, moc-6, mocs-1, moe-3, mog-1,
mog-4, mog-5, mog-7, molo-1, mom-1, mom-4, mom-5, moma-1, mon-2, mop-25.2, morc-1, mpdu-1, mpk-2, mppa-1, mpst-1, mpst-2, mpst-3, mpst-5, mpz-3, mpz-4, mrck-1, mrg-1, mrp-1, mrp-2, mrp-5,
mrp-8, mrpl-13, mrpl-17, mrpl-21, mrpl-23, mrpl-28, mrpl-32, mrpl-34, mrpl-35, mrpl-39, mrpl-4, mrpl-41, mrpl-46, mrpl-47, mrpl-48, mrpl-50, mrpl-53, mrpl-54, mrpl-58, mrps-11, mrps-14, mrps-15, mrps-17, mrps-18.C, mrps-18A,
mrps-18B, mrps-26, mrps-28, mrps-34, mrps-5, mrps-9, msd-1, msd-2, msd-3, msd-4, msh-2, msi-1, msp-33, msp-51, msp-55, msp-59, msp-76, msp-78, mspn-1, msrp-1, msrp-2, msrp-3, msrp-4, msrp-5, mstr-1,
mstr-2, mtcu-2, mtd-1, mter-4, mtig-1, mtl-1, mtl-2, mtm-1, mtm-3, mtm-5, mtpn-1, mtq-2, mtre-1, mtss-1, mttu-1, mtx-1, mtx-2, mul-1, mus-101, mut-14, mut-16, mvk-1, mxl-1, mxl-2, mxt-1,
myrf-1, myrf-2, mys-2, mys-4, nab-1, nabp-1, nac-2, nac-3, nadk-1, nape-1, nape-2, nas-10, nas-13, nas-15, nas-17, nas-22, nas-23, nas-29, nas-3, nas-30, nas-31, nas-36, nas-38, nas-39, nas-5,
nas-7, nasp-2, natc-2, natc-3, nbet-1, ncam-1, ncap-1, nck-1, ncl-1, ncr-2, ncs-1, ncs-2, ncs-3, ncs-5, ncx-1, ncx-10, ncx-4, ncx-5, ncx-6, ncx-7, ncx-8, ndc-80, ndg-4, ndk-1, ndrr-2,
ndua-12, ndua-2, ndua-5, ndua-7, ndub-11, ndub-3, ndub-6, ndub-7, ndub-8, nduc-2, nduf-11, nduf-5, ndx-2, ndx-7, ndx-8, ned-8, neg-1, nep-13, nep-15, nep-16, nep-19, nep-2, nep-21, nep-22, nep-23,
nep-24, nep-3, nep-8, neto-1, nex-1, nex-2, nfi-1, nfki-1, nfm-1, nft-1, nfyc-1, ngn-1, nhj-1, nhr-1, nhr-10, nhr-101, nhr-106, nhr-108, nhr-109, nhr-11, nhr-110, nhr-111, nhr-114, nhr-120, nhr-122,
nhr-124, nhr-125, nhr-126, nhr-128, nhr-132, nhr-133, nhr-137, nhr-138, nhr-139, nhr-14, nhr-140, nhr-141, nhr-144, nhr-147, nhr-15, nhr-152, nhr-154, nhr-156, nhr-16, nhr-162, nhr-163, nhr-164, nhr-165, nhr-166, nhr-167,
nhr-169, nhr-17, nhr-171, nhr-172, nhr-175, nhr-176, nhr-177, nhr-178, nhr-179, nhr-18, nhr-180, nhr-182, nhr-183, nhr-184, nhr-185, nhr-188, nhr-189, nhr-19, nhr-193, nhr-196, nhr-198, nhr-20, nhr-206, nhr-208, nhr-209,
nhr-211, nhr-212, nhr-213, nhr-216, nhr-217, nhr-219, nhr-220, nhr-227, nhr-231, nhr-233, nhr-236, nhr-238, nhr-241, nhr-242, nhr-243, nhr-244, nhr-248, nhr-249, nhr-25, nhr-250, nhr-251, nhr-254, nhr-257, nhr-258, nhr-261,
nhr-262, nhr-265, nhr-266, nhr-27, nhr-272, nhr-273, nhr-274, nhr-278, nhr-280, nhr-281, nhr-3, nhr-32, nhr-35, nhr-37, nhr-38, nhr-39, nhr-4, nhr-40, nhr-41, nhr-45, nhr-51, nhr-54, nhr-55, nhr-56, nhr-59,
nhr-6, nhr-60, nhr-63, nhr-65, nhr-66, nhr-67, nhr-68, nhr-69, nhr-76, nhr-77, nhr-78, nhr-8, nhr-84, nhr-85, nhr-87, nhr-90, nhr-91, nhr-92, nhr-95, nhr-96, nhr-99, nhx-2, nhx-3, nhx-6, nhx-8,
nhx-9, nifk-1, nipa-1, nipi-3, nipi-4, nit-1, nkat-3, nkb-2, nkcc-1, nlg-1, nlp-1, nlp-10, nlp-101, nlp-11, nlp-12, nlp-13, nlp-14, nlp-16, nlp-18, nlp-2, nlp-20, nlp-24, nlp-25, nlp-30, nlp-32,
nlp-36, nlp-39, nlp-40, nlp-41, nlp-43, nlp-50, nlp-51, nlp-52, nlp-53, nlp-55, nlp-56, nlp-58, nlp-59, nlp-60, nlp-61, nlp-63, nlp-7, nlp-70, nlp-76, nlp-79, nlp-8, nlp-82, nlp-88, nlp-9, nlr-1,
nlt-1, nmad-1, nmat-1, nmr-2, nmt-1, nmtn-1, nmy-1, nmy-2, nmy-3, nnt-1, noa-1, nob-1, noca-1, nog-1, nol-53, nol-58, nol-6, nol-9, nop-1, nos-2, nos-3, nosr-1, npa-1, npax-1, npax-2,
npax-3, nphp-1, nphp-2, nphp-4, npl-4.1, npl-4.2, npp-11, npp-13, npp-14, npp-2, npp-20, npp-27, npp-3, npp-5, npp-8, npp-9, npr-10, npr-11, npr-13, npr-16, npr-17, npr-2, npr-22, npr-24, npr-35,
npr-36, npr-37, npr-40, npr-43, npr-45, npr-6, nprl-2, nra-2, nra-3, nrde-3, nrde-4, nrf-5, nrfl-1, nrsn-1, nrx-1, nse-1, nse-4, nsf-1, nspa-6, nspa-7, nspa-8, nspa-9, nspb-1, nspb-10, nspb-2,
nspb-3, nspb-4, nspb-5, nspb-7, nspb-8, nspb-9, nspd-2, nspd-3, nspd-4, nspd-5, nspd-9, nspe-1, nspe-2, nspe-4, nspe-5, nspe-6, nspe-8, nspg-13, nspg-5, nspg-6, nspg-7.1, nspg-7.2, nspg-9, nsph-1.1, nsph-3.1,
nsph-3.2, nsph-4.1, nsph-4.2, nssp-1, nssp-11, nssp-13, nssp-15, nssp-17, nssp-18, nssp-20, nssp-22, nssp-24, nssp-25, nssp-28, nssp-29, nssp-3, nssp-36, nssp-38, nssp-42, nssp-44, nssp-47, nssp-49, nssp-54, nssp-56, nssp-57,
nssp-58, nssp-6, nssp-61, nssp-63, nssp-64, nssp-65, nssp-7, nssp-70, nssp-74, nssp-77, nssp-80, nssp-87, nstp-1, nstp-10, nstp-4, nstp-6, nsun-1, nsun-4, nsy-7, nta-1, ntc-1, nte-1, ntl-2.1, ntl-2.2, ntl-3,
ntp-1, ntr-2, nuaf-1, nuaf-3, nuaf-5, nuaf-6, nuc-1, nucb-1, nud-1, nud-2, numr-1, numr-2, nuo-1, nuo-6, nurf-1, nxf-1, nxf-2, nyn-2, oac-1, oac-12, oac-13, oac-14, oac-16, oac-19, oac-20,
oac-21, oac-23, oac-24, oac-25, oac-26, oac-28, oac-30, oac-34, oac-35, oac-36, oac-38, oac-40, oac-41, oac-43, oac-49, oac-5, oac-50, oac-53, oac-54, oac-58, oac-59, oac-7, oac-9, oaz-1, obr-1,
obr-2, obr-3, ocr-1, ocr-2, ocr-3, oct-1, oct-2, octr-1, odd-1, odr-1, odr-10, odr-4, odr-8, oef-1, ogr-2, ogt-1, oig-3, oig-4, oig-8, oma-2, ooc-3, ora-1, orai-1, orc-1, orc-2,
orc-5, osg-1, osm-10, osm-12, osm-3, osm-5, osm-8, osp-1, osta-1, osta-2, osta-3, ostd-1, otpl-1, otpl-6, otub-2, oxa-1, oxi-1, paa-1, pab-2, pabp-2, pac-1, pacl-1, pacs-1, paf-1, paf-2,
pag-3, pah-1, pak-1, pak-2, pal-1, pals-13, pals-15, pals-16, pals-18, pals-2, pals-23, pals-30, pals-32, pals-34, pals-36, pals-37, pals-4, pals-40, pals-8, pals-9, paml-1, pana-1, panl-2, panl-3, pap-2,
paqr-2, par-1, par-3, par-5, parn-1, parn-2, pas-2, pas-4, pas-5, pas-6, pash-1, pat-12, pat-2, pat-3, pat-6, pat-9, pax-1, pax-2, paxt-1, pbo-1, pbo-5, pbs-3, pbs-6, pcaf-1, pcbd-1,
pcca-1, pccb-1, pcdr-1, pch-2, pcm-1, pcp-1, pcp-2, pcp-5, pcrg-1, pcs-1, pcyt-2.1, pcyt-2.2, PDB1.1, pdcd-2, pde-12, pde-4, pde-5, pde-6, pdf-1, pdf-2, pdfr-1, pdi-1, pdi-3, pdk-1, pdp-1,
pdtf-1, pdzd-8, peb-1, pef-1, pei-2, pepm-1, pept-2, perm-2, perm-3, perm-4, pes-1, pes-2.1, pes-2.2, pes-23, pes-4, pes-5, pes-7, pes-8, pezo-1, pfas-1, pfd-4, pfd-5, pfkb-1.2, pfn-2, pfn-3,
pfs-2, pgal-1, pgam-5, pgap-2, pghm-1, pgl-3, pgm-1, pgp-10, pgp-11, pgp-12, pgp-14, pgp-2, pgp-3, pgph-2, pgph-3, pgs-1, phac-1, phaf-1, phat-1, phat-2, phat-3, phat-4, phat-5, phat-6, phat-7,
phf-10, phf-30, phf-31, phf-33, phf-5, phkb-1, pho-1, pho-10, pho-13, php-3, phy-4, picc-1, pid-4, pifk-1B, pigc-1, pigk-1, pigs-1, pigu-1, pik-1, piki-1, pin-2, pinn-1, pir-2, pisy-1, pitr-1,
pitr-2, pitr-5, pkc-2, pkc-3, pkd-2, pkhm-2, pks-1, plc-1, plc-2, plep-1, plk-2, pll-1, plp-1, plpp-1.2, plr-1, plrg-1, plst-1, pmk-1, pmk-2, pmp-1, pmp-5, pmr-1, pms-2, pnc-1, pnn-1,
pno-1, pod-1, pod-2, pold-2, pole-1, pole-2, pole-3, polh-1, polq-1, poml-3, poml-4, popl-4, popl-7, ppat-1, ppcd-1, ppfr-1, ppfr-4, ppgn-1, pph-1, pph-4.1, ppk-1, ppk-3, ppm-1.D, ppm-1.G, ppt-1,
ppw-1, ppw-2, pqbp-1.1, pqbp-1.2, pqm-96, pqn-11, pqn-13, pqn-18, pqn-2, pqn-21, pqn-22, pqn-24, pqn-26, pqn-29, pqn-31, pqn-35, pqn-42, pqn-48, pqn-53, pqn-62, pqn-63, pqn-65, pqn-67, pqn-72, pqn-76,
pqn-78, pqn-79, pqn-87, pqn-90, pqn-92, praf-3, prdx-3, prel-1, prel-3, prg-1, prhg-1, pri-2, prk-1, prk-2, prkl-1, prmt-5, prmt-6, prmt-7, prom-1, pros-1, prp-17, prp-18, prp-3, prp-8, prx-10,
prx-11, prx-12, prx-13, prx-19, prx-3, prx-5, psa-3, psf-1, psf-3, psme-4, psr-1, pst-1, ptb-1, ptc-1, ptc-2, ptc-3, ptd-2, ptp-1, ptp-3, ptps-1, ptr-10, ptr-16, ptr-18, ptr-2, ptr-21,
ptr-22, ptr-23, ptr-24, ptr-3, ptr-4, ptr-5, ptr-9, ptrg-1, ptrn-1, pud-1.1, pud-1.2, pud-2.1, pud-2.2, puf-5, puf-9, pugs-10, pugs-11, pugs-2, pugs-3, pugs-4, pugs-5, pugs-7, pugs-8, pvf-1, pxd-1,
pxf-1, pxmp-4, pxn-1, pxn-2, pyc-1, pycr-4, pyk-1, pyp-1, qui-1, R01B10.2, R01E6.5, R01E6.7, R01H10.4, R01H2.2, R01H2.8, R02C2.7, R02D3.8, R02D5.10, R02D5.3, R02D5.4, R02D5.8, R02D5.9, R02E12.5, R02E4.1, R02E4.2,
R02E4.3, R02F11.1, R02F11.2, R02F11.9, R02F2.1, R02F2.4, R02F2.5, R02F2.6, R02F2.7, R03D7.15, R03E9.2, R03G8.1, R03G8.3, R03G8.4, R03H10.4, R03H10.5, R04A9.1, R04A9.3, R04A9.6, R04A9.7, R04B3.1, R04B3.2, R04B3.3, R04B5.5, R04B5.6,
R04D3.2, R04D3.3, R04D3.4, R04F11.3, R05A10.1, R05A10.2, R05A10.3, R05A10.5, R05C11.2, R05C11.4, R05D11.9, R05D3.3, R05D3.5, R05D3.9, R05D7.1, R05D7.3, R05G6.10, R05G6.11, R05G6.4, R05G6.5, R05G9.1, R05G9.3, R05H10.1, R05H10.7, R05H11.2,
R05H5.4, R06A10.3, R06A10.4, R06A10.5, R06B9.5, R06C1.4, R06C1.6, R06C7.2, R06C7.6, R06F6.8, R07A4.4, R07B1.11, R07B1.13, R07B1.6, R07B1.9, R07B7.2, R07B7.8, R07C12.2, R07C12.3, R07C12.4, R07C3.3, R07E3.1, R07E3.4, R07E3.7, R07E4.3,
R07E4.5, R07E5.11, R07E5.15, R07E5.5, R07E5.6, R07G3.7, R07G3.8, R08A2.5, R08A2.9, R08C7.11, R08D7.7, R08E3.3, R08E5.4, R08F11.4, R08F11.7, R09A1.3, R09A8.1, R09A8.2, R09B5.11, R09D1.12, R09D1.13, R09D1.14, R09E10.1, R09E10.13, R09E10.2,
R09E10.5, R09E10.6, R09F10.1, R09F10.3, R09H10.3, R09H10.6, R09H10.7, R102.10, R102.3, R102.4, R102.8, R105.1, R106.1, R106.5, R107.2, R107.5, R10D12.10, R10D12.15, R10E11.5, R10E4.1, R10E4.11, R10E4.6, R10E4.9, R10E8.1, R10E8.3,
R10E8.5, R10H1.1, R10H10.4, R11.4, R119.5, R11A5.3, R11A5.6, R11D1.3, R11D1.4, R11F4.2, R11F4.3, R11G1.1, R11G1.7, R11H6.4, R11H6.5, R12A1.3, R12B2.7, R12C12.8, R12C12.9, R12E2.11, R12E2.13, R12E2.6, R12E2.7, R12H7.4, R13A1.1,
R13A1.10, R13A1.3, R13D11.1, R13D11.10, R13D11.11, R13D11.3, R13D11.4, R13H4.2, R13H4.5, R144.11, R144.19, R144.3, R148.7, R151.1, R151.4, R155.4, R160.3, R160.4, R160.5, R160.6, R166.2, R186.3, R186.8, R193.1, R193.3,
R31.2, R74.2, rab-10, rab-11.2, rab-14, rab-18, rab-28, rab-3, rab-30, rab-39, rab-6.2, rab-7, rab-8, rabr-1, rabr-3, rabr-4, rabs-5, rack-1, rad-54.L2, rae-1, ral-1, ram-5, ran-2, ran-3, rap-1,
ras-1, rbbp-5, rbc-1, rbc-2, rbg-1, rbm-12, rbm-17, rbm-22, rbm-3.1, rbm-3.2, rde-1, rde-4, rde-8, rdl-1, rec-8, ref-1, ref-2, rege-1, rei-1, rei-2, rep-1, ret-1, rfc-3, rfc-4, rfgp-2,
rfip-1, rft-2, rga-1, rga-5, rga-6, rga-9, rgba-1, rgr-1, rgs-10, rgs-2, rgs-4, rgs-6, rhgf-1, rhr-2, rib-1, ribo-1, ric-3, ric-4, ric-7, rif-1.2, rig-1, rig-3, rig-4, rig-5, rike-1,
ril-2, riok-1, rlbp-1, rle-1, rmd-1, rmd-2, rmd-5, rme-4, rmh-1, rmif-2, rml-3, rml-4, rml-5, rnf-1, rnf-121, rnf-126, rnf-145, rnh-1.0, rnh-1.1, rnp-1, rnp-7, rnr-1, rnr-2, rnt-1, rod-1,
rom-1, rom-3, rom-4, rotr-1, row-1, rpa-1, rpa-3, rpb-10, rpb-11, rpb-3, rpb-7, rpb-8, rpb-9, rpc-2, rpia-1, rpl-10L, rpl-11.1, rpl-11.2, rpl-13, rpl-14, rpl-22, rpl-23A.1, rpl-23A.2, rpl-26, rpl-27A,
rpl-35A, rpl-36A, rpl-42, rpl-8, rpl-9, rplp-1, rpn-1, rpn-11, rpn-13, rpn-2, rpn-5, rpn-6.1, rpn-7, rpn-9, rps-12, rps-16, rps-17, rps-2, rps-23, rps-25, rps-26, rps-27, rps-3, rps-3A, rps-4,
rps-7, rps-8, rpt-1, rpt-2, rpt-3, rpt-4, rpt-6, rpy-1, rrf-2, rrp-8, rsd-3, rsd-6, rsf-1, rskd-1, rsl-24D1, rsp-1, rsp-2, rsp-5, rsp-6, rsy-1, rtfo-1, rtkn-1, rund-1, sac-2, sacy-1,
saeg-1, sago-2, sahd-1, sam-4, sams-1, sams-4, sams-5, sap-49, sar-1, sars-1, sas-5, sas-6, sas-7, sav-1, sax-3, sbp-1, sbsp-1, sbt-1, sca-1, scav-1, scav-2, scav-3, scav-4, scav-5, scc-1,
scc-2, scc-3, scd-1, scd-2, scl-1, scl-14, scl-15, scl-19, scl-20, scl-23, scl-24, scl-26, scl-5, scl-6, scl-7, scl-8, scl-9, scpl-1, scpl-3, scrm-1, scrm-6, scrm-7, scrm-8, sdc-1, sdc-3,
sde-2, sdf-9, sdha-2, sdhd-1, sdn-1, sdz-1, sdz-10, sdz-11, sdz-12, sdz-13, sdz-14, sdz-15, sdz-16, sdz-19, sdz-2, sdz-20, sdz-21, sdz-25, sdz-27, sdz-28, sdz-3, sdz-30, sdz-33, sdz-35, sdz-36,
sdz-37, sdz-4, sdz-5, sdz-7, sdz-8, sdz-9, sea-2, seb-2, seb-3, sec-10, sec-11, sec-12, sec-16A.2, sec-24.1, sec-31, sec-6, sec-61.A, sec-61.G, sec-62, sec-8, sedl-1, seip-1, sek-4, sel-1, sel-10,
sel-7, sel-8, selt-1.1, sem-2, sem-5, semo-1, sep-1, ser-1, ser-2, ser-4, ser-6, ser-7, serp-1.1, serp-1.2, serr-1, sesn-1, set-10, set-12, set-15, set-17, set-18, set-19, set-20, set-22, set-23,
set-24, set-26, set-28, set-3, set-31, set-33, set-5, set-6, set-8, sfa-1, sft-1, sft-4, sftb-1, sftd-3, sfxn-5, sgn-1, shc-2, shk-1, shl-1, shn-1, shpk-1, shw-3, siah-1, sid-5, sike-1,
sinh-1, sir-2.1, sir-2.2, sir-2.3, sir-2.4, ska-3, skih-2, skn-1, sknr-1, skpo-1, skpo-2, skr-10, skr-12, skr-13, skr-16, skr-17, skr-18, skr-19, skr-2, skr-21, skr-6, skr-7, skr-9, slc-17.4, slc-17.5,
slc-17.7, slc-17.9, slc-25A10, slc-25A21, slc-25A26, slc-25A29, slc-25A37, slc-25A42, slc-36.1, slc-36.5, slc-46A, slc-5A12, slc-9B.2, slcf-1, slcf-2, slcr-46.1, slcr-46.3, sld-2, sld-5, slfl-3, slfl-4, slfl-5, slt-1, sluh-7, slx-1,
sma-3, sma-4, sma-5, sma-6, sma-9, smap-1, smc-3, smc-4, smex-1, smf-2, smf-3, smg-2, smg-3, smg-4, smg-5, smg-7, smg-8, smg-9, smgl-1, smim-14, smo-1, smoc-1, smp-2, smrn-1, sms-1,
sms-5, smu-2, smvt-1, smz-1, sna-2, sna-3, snai-1, snb-1, snb-6, snet-1, snf-1, snf-12, snf-3, snf-6, snf-7, snpc-1.4, snpc-3.1, snpc-4, snpn-1, snr-3, snr-4, snr-5, snr-6, snrp-3, snrp-40.1,
snrp-40.2, snt-2, snt-4, snt-5, snu-23, snu-66, snx-17, soc-1, soc-2, soc-3, soem-1, somi-1, sop-2, sop-3, sor-1, sos-1, sox-4, spat-2, spat-3, spc-1, spc-2, spch-1, spch-2, spcs-2, spcs-3,
spd-5, spds-1, spe-17, spe-18, spe-21, spe-27, spe-29, spe-39, spe-40, spe-46, spe-47, spe-49, spe-5, spe-55, spe-57, spe-58, spe-6, spe-8, spe-9, spg-7, sph-1, sphr-1, spi-1, spig-1, spig-12,
spig-15, spig-18, spig-20, spig-3, spig-4, spig-5, spig-6, spig-7, spig-9, spin-2, spk-1, spl-1, spl-3, spn-4, spon-1, spp-1, spp-10, spp-12, spp-13, spp-14, spp-15, spp-16, spp-17, spp-18, spp-20,
spp-22, spp-29, spp-3, spp-4, spp-5, spp-7, spp-8, spr-2, spr-3, sprr-2, spt-16, sptf-1, sptf-2, sptl-1, sqr-1, sqst-1, sqst-4, sqt-1, sqt-3, sqv-1, sqv-3, sqv-4, sqv-5, sqv-6, sra-10,
sra-13, sra-17, sra-2, sra-21, sra-22, sra-25, sra-26, sra-28, sra-33, sra-37, sra-6, sra-7, srab-1, srab-10, srab-13, srab-14, srab-2, srab-22, srab-23, srab-25, srab-26, srab-3, srab-8, srap-1, srb-1,
srb-11, srb-12, srb-15, srb-17, srb-18, srb-19, srb-3, srb-5, srb-7, srbc-1, srbc-13, srbc-15, srbc-18, srbc-2, srbc-20, srbc-22, srbc-23, srbc-26, srbc-27, srbc-3, srbc-32, srbc-34, srbc-40, srbc-43, srbc-44,
srbc-54, srbc-59, srbc-60, srbc-64, srbc-65, srbc-66, srbc-67, srbc-68, srbc-75, srbc-79, srd-1, srd-17, srd-19, srd-20, srd-23, srd-26, srd-27, srd-28, srd-3, srd-30, srd-31, srd-32, srd-34, srd-40, srd-44,
srd-49, srd-58, srd-60, srd-61, srd-63, srd-65, srd-66, srd-68, srd-70, srd-73, srd-75, srd-8, srd-9, srdf-2.1, srdf-2.2, srdh-1, sre-13, sre-15, sre-20, sre-21, sre-22, sre-23, sre-24, sre-26, sre-27,
sre-29, sre-30, sre-31, sre-32, sre-33, sre-34, sre-35, sre-36, sre-37, sre-38, sre-41, sre-42, sre-47, sre-48, sre-49, sre-5, sre-51, sre-52, sre-53, sre-55, sre-7, srf-5, srg-1, srg-10, srg-11,
srg-14, srg-15, srg-16, srg-17, srg-19, srg-2, srg-20, srg-21, srg-23, srg-26, srg-27, srg-28, srg-3, srg-30, srg-31, srg-34, srg-37, srg-38, srg-39, srg-41, srg-45, srg-48, srg-50, srg-53, srg-54,
srg-56, srg-57, srg-59, srg-60, srg-61, srg-62, srg-65, srg-68, srg-7, srg-9, srgp-1, srh-102, srh-104, srh-105, srh-109, srh-11, srh-111, srh-112, srh-113, srh-115, srh-116, srh-122, srh-125, srh-127, srh-128,
srh-129, srh-130, srh-131, srh-133, srh-136, srh-137, srh-138, srh-139, srh-147, srh-148, srh-15, srh-159, srh-16, srh-166, srh-167, srh-170, srh-172, srh-173, srh-174, srh-177, srh-179, srh-18, srh-180, srh-185, srh-187,
srh-19, srh-190, srh-192, srh-193, srh-195, srh-2, srh-200, srh-201, srh-203, srh-204, srh-206, srh-207, srh-208, srh-209, srh-21, srh-210, srh-211, srh-212, srh-215, srh-217, srh-218, srh-222, srh-228, srh-229, srh-234,
srh-235, srh-239, srh-24, srh-240, srh-245, srh-246, srh-247, srh-25, srh-251, srh-257, srh-258, srh-261, srh-265, srh-266, srh-269, srh-271, srh-274, srh-275, srh-283, srh-284, srh-287, srh-288, srh-289, srh-291, srh-292,
srh-297, srh-299, srh-3, srh-30, srh-300, srh-305, srh-31, srh-32, srh-33, srh-35, srh-37, srh-4, srh-40, srh-41, srh-47, srh-48, srh-5, srh-51, srh-52, srh-55, srh-56, srh-57, srh-59, srh-60, srh-63,
srh-69, srh-70, srh-71, srh-72, srh-73, srh-78, srh-79, srh-8, srh-80, srh-82, srh-87, srh-88, srh-97, srh-99, sri-11, sri-13, sri-14, sri-15, sri-18, sri-19, sri-24, sri-25, sri-29, sri-30, sri-31,
sri-32, sri-33, sri-36, sri-37, sri-38, sri-39, sri-40, sri-42, sri-43, sri-45, sri-46, sri-47, sri-5, sri-51, sri-53, sri-57, sri-60, sri-63, sri-65, sri-66, sri-67, sri-70, sri-78, sri-9, srj-1,
srj-18, srj-22, srj-23, srj-25, srj-29, srj-33, srj-38, srj-4, srj-40, srj-49, srj-53, srj-54, srj-55, srj-7, srj-8, srlf-10, srlf-13, srlf-14, srlf-16, srlf-17, srlf-19, srlf-24, srlf-26, srlf-27, srlf-3,
srlf-30, srlf-33, srlf-36, srlf-4, srlf-7, srlf-9, srm-2, srm-4, srm-5, srm-6, srn-1, srp-1, srp-5, srp-6, srpa-68, srpa-72, srr-10, srr-6, srr-9, srsx-10, srsx-11, srsx-12, srsx-13, srsx-17, srsx-22,
srsx-24, srsx-26, srsx-27, srsx-28, srsx-29, srsx-30, srsx-36, srsx-37, srsx-38, srsx-39, srsx-40, srsx-5, srsx-6, srsx-7, srt-11, srt-12, srt-13, srt-14, srt-19, srt-24, srt-26, srt-27, srt-28, srt-29, srt-37,
srt-38, srt-39, srt-40, srt-42, srt-44, srt-47, srt-5, srt-50, srt-54, srt-55, srt-56, srt-61, srt-62, srt-63, srt-64, srt-67, srt-69, srt-7, srt-70, srt-71, srt-72, srt-74, srt-9, sru-2, sru-20,
sru-22, sru-23, sru-26, sru-27, sru-28, sru-29, sru-40, sru-45, sru-7, srv-1, srv-10, srv-11, srv-12, srv-13, srv-16, srv-2, srv-21, srv-24, srv-25, srv-28, srv-30, srv-34, srv-5, srv-6, srv-7,
srv-8, srw-10, srw-101, srw-102, srw-108, srw-109, srw-11, srw-111, srw-112, srw-113, srw-117, srw-119, srw-12, srw-121, srw-122, srw-127, srw-129, srw-13, srw-134, srw-136, srw-137, srw-138, srw-139, srw-14, srw-140,
srw-141, srw-15, srw-16, srw-17, srw-19, srw-2, srw-22, srw-23, srw-24, srw-29, srw-3, srw-30, srw-34, srw-35, srw-36, srw-47, srw-51, srw-53, srw-54, srw-55, srw-63, srw-65, srw-66, srw-67, srw-69,
srw-72, srw-73, srw-75, srw-76, srw-77, srw-86, srw-9, srw-91, srw-94, srw-96, srw-98, srw-99, srx-101, srx-102, srx-108, srx-110, srx-111, srx-114, srx-117, srx-118, srx-119, srx-12, srx-121, srx-122, srx-13,
srx-131, srx-133, srx-136, srx-20, srx-22, srx-23, srx-24, srx-26, srx-28, srx-31, srx-32, srx-33, srx-34, srx-35, srx-39, srx-42, srx-46, srx-47, srx-48, srx-5, srx-50, srx-51, srx-54, srx-55, srx-59,
srx-62, srx-63, srx-64, srx-65, srx-66, srx-67, srx-68, srx-7, srx-73, srx-77, srx-86, srx-87, srx-89, srx-92, srx-97, srx-98, srxa-11, srxa-2, srxa-8, srxa-9, srz-1, srz-10, srz-100, srz-104, srz-11,
srz-14, srz-15, srz-19, srz-23, srz-25, srz-28, srz-38, srz-43, srz-47, srz-56, srz-60, srz-61, srz-62, srz-67, srz-74, srz-75, srz-76, srz-79, srz-82, srz-83, srz-85, srz-90, srz-94, srz-96, ssb-1,
sshk-1, ssl-1, ssp-11, ssp-16, ssp-19, ssp-32, ssp-33, ssp-36, ssp-37, ssp-9, ssq-1, ssq-3, ssq-4, ssr-2, sss-2, sssh-1, ssu-1, ssu-2, ssup-72, sta-1, sta-2, stc-1, stdh-1, stg-2, stha-3,
stip-1, stn-2, sto-1, sto-2, str-1, str-10, str-101, str-102, str-106, str-113, str-114, str-119, str-12, str-123, str-125, str-13, str-131, str-139, str-14, str-141, str-146, str-148, str-149, str-15, str-150,
str-151, str-154, str-155, str-156, str-158, str-160, str-161, str-165, str-166, str-168, str-170, str-174, str-175, str-178, str-183, str-187, str-188, str-19, str-193, str-198, str-199, str-2, str-20, str-207, str-211,
str-220, str-227, str-229, str-231, str-232, str-233, str-243, str-247, str-248, str-25, str-254, str-256, str-262, str-264, str-265, str-267, str-28, str-3, str-30, str-33, str-38, str-4, str-40, str-41, str-44
